# GO0005850 eukaryotic translation initiation factor 2 complex

Organism: Homo sapiens
Source: miEAA, miRWalk GO mature

microRNAs (15):
hsa-miR-1228-3p hsa-miR-124-3p hsa-miR-128-3p hsa-miR-16-5p hsa-miR-186-5p hsa-miR-192-5p hsa-miR-21-5p hsa-miR-222-3p hsa-miR-26b-5p hsa-miR-27a-3p hsa-miR-30a-5p hsa-miR-30b-5p hsa-miR-30c-5p hsa-miR-363-3p hsa-miR-375-3p
